SH2 domain
Homo sapiens, Harmonizome dataset InterPro Predicted Protein Domain Annotations

Link: https://www.ebi.ac.uk/interpro/entry/IPR000980
Set type: protein domain
Association: protein-protein domain associations by sequence similarity to domain signatures
Measurement: association by computational motif search

Genes (113):
- ABL1 (ABL proto-oncogene 1, non-receptor tyrosine kinase)
- ABL2 (ABL proto-oncogene 2, non-receptor tyrosine kinase)
- BCAR3 (BCAR3 adaptor protein, NSP family member)
- BLK (BLK proto-oncogene, Src family tyrosine kinase)
- BLNK (B cell linker)
- BMX (BMX non-receptor tyrosine kinase)
- BTK (Bruton tyrosine kinase)
- CBL (Cbl proto-oncogene)
- CBLB (Cbl proto-oncogene B)
- CBLC (Cbl proto-oncogene C)
- CHN1 (chimerin 1)
- CHN2 (chimerin 2)
- CISH (cytokine inducible SH2 containing protein)
- CLNK (cytokine dependent hematopoietic cell linker)
- CRK (CRK proto-oncogene, adaptor protein)
- CRKL (CRK like proto-oncogene, adaptor protein)
- CSK (C-terminal Src kinase)
- DAPP1 (dual adaptor of phosphotyrosine and 3-phosphoinositides 1)
- FER (FER tyrosine kinase)
- FES (FES proto-oncogene, tyrosine kinase)
- FGR (FGR proto-oncogene, Src family tyrosine kinase)
- FRK (fyn related Src family tyrosine kinase)
- FYN (FYN proto-oncogene, Src family tyrosine kinase)
- GRAP (GRB2 related adaptor protein)
- GRAP2 (GRB2 related adaptor protein 2)
- GRAPL (GRB2 related adaptor protein like)
- GRB10 (growth factor receptor bound protein 10)
- GRB14 (growth factor receptor bound protein 14)
- GRB2 (growth factor receptor bound protein 2)
- GRB7 (growth factor receptor bound protein 7)
- HCK (HCK proto-oncogene, Src family tyrosine kinase)
- HSH2D (hematopoietic SH2 domain containing)
- INPP5D (inositol polyphosphate-5-phosphatase D)
- INPPL1 (inositol polyphosphate phosphatase like 1)
- ITK (IL2 inducible T cell kinase)
- JAK1 (Janus kinase 1)
- JAK2 (Janus kinase 2)
- JAK3 (Janus kinase 3)
- LCK (LCK proto-oncogene, Src family tyrosine kinase)
- LCP2 (lymphocyte cytosolic protein 2)
- LYN (LYN proto-oncogene, Src family tyrosine kinase)
- MATK (megakaryocyte-associated tyrosine kinase)
- NCK1 (NCK adaptor protein 1)
- NCK2 (NCK adaptor protein 2)
- PIK3R1 (phosphoinositide-3-kinase regulatory subunit 1)
- PIK3R2 (phosphoinositide-3-kinase regulatory subunit 2)
- PIK3R3 (phosphoinositide-3-kinase regulatory subunit 3)
- PLCG1 (phospholipase C gamma 1)
- PLCG2 (phospholipase C gamma 2)
- PTK6 (protein tyrosine kinase 6)
- PTPN11 (protein tyrosine phosphatase non-receptor type 11)
- PTPN6 (protein tyrosine phosphatase non-receptor type 6)
- RASA1 (RAS p21 protein activator 1)
- RIN1 (Ras and Rab interactor 1)
- RIN2 (Ras and Rab interactor 2)
- RIN3 (Ras and Rab interactor 3)
- RINL (Ras and Rab interactor like)
- SH2B1 (SH2B adaptor protein 1)
- SH2B2 (SH2B adaptor protein 2)
- SH2B3 (SH2B adaptor protein 3)
- SH2D1A (SH2 domain containing 1A)
- SH2D1B (SH2 domain containing 1B)
- SH2D2A (SH2 domain containing 2A)
- SH2D3A (SH2 domain containing 3A)
- SH2D3C (SH2 domain containing 3C)
- SH2D4A (SH2 domain containing 4A)
- SH2D4B (SH2 domain containing 4B)
- SH2D5 (SH2 domain containing 5)
- SH2D6 (SH2 domain containing 6)
- SH2D7 (SH2 domain containing 7)
- SH3BP2 (SH3 domain binding protein 2)
- SHB (SH2 domain containing adaptor protein B)
- SHC1 (SHC adaptor protein 1)
- SHC2 (SHC adaptor protein 2)
- SHC3 (SHC adaptor protein 3)
- SHC4 (SHC adaptor protein 4)
- SHD (Src homology 2 domain containing transforming protein D)
- SHE (Src homology 2 domain containing E)
- SHF (Src homology 2 domain containing F)
- SLA (Src like adaptor)
- SLA2 (Src like adaptor 2)
- SOCS1 (suppressor of cytokine signaling 1)
- SOCS2 (suppressor of cytokine signaling 2)
- SOCS3 (suppressor of cytokine signaling 3)
- SOCS4 (suppressor of cytokine signaling 4)
- SOCS5 (suppressor of cytokine signaling 5)
- SOCS6 (suppressor of cytokine signaling 6)
- SOCS7 (suppressor of cytokine signaling 7)
- SRC (SRC proto-oncogene, non-receptor tyrosine kinase)
- SRMS (src-related kinase lacking C-terminal regulatory tyrosine and N-terminal myristylation sites)
- STAP1 (signal transducing adaptor family member 1)
- STAP2 (signal transducing adaptor family member 2)
- STAT1 (signal transducer and activator of transcription 1)
- STAT2 (signal transducer and activator of transcription 2)
- STAT3 (signal transducer and activator of transcription 3)
- STAT4 (signal transducer and activator of transcription 4)
- STAT5A (signal transducer and activator of transcription 5A)
- STAT5B (signal transducer and activator of transcription 5B)
- STAT6 (signal transducer and activator of transcription 6)
- SUPT6H (SPT6 homolog, histone chaperone and transcription elongation factor)
- SYK (spleen associated tyrosine kinase)
- TEC (tec protein tyrosine kinase)
- TNS1 (tensin 1)
- TNS2 (tensin 2)
- TNS3 (tensin 3)
- TNS4 (tensin 4)
- TXK (TXK tyrosine kinase)
- TYK2 (tyrosine kinase 2)
- VAV1 (vav guanine nucleotide exchange factor 1)
- VAV2 (vav guanine nucleotide exchange factor 2)
- VAV3 (vav guanine nucleotide exchange factor 3)
- YES1 (YES proto-oncogene 1, Src family tyrosine kinase)
- ZAP70 (zeta chain of T cell receptor associated protein kinase 70)
